Relations of Homo sapiens GPR151 in curated interaction databases, through Pathway Commons

GPR151 interacts with ACP2 (BioGRID) [PMID 33961781]; APOD (IntAct/BioGRID) [PMID 32296183]; AQP6 (IntAct/BioGRID) [PMID 32296183]; ARL6IP1 (IntAct/BioGRID) [PMID 32296183]; BCL2L2 (IntAct/BioGRID) [PMID 32296183]; BCL2L2-PABPN1 (IntAct/BioGRID) [PMID 32296183]; C1GALT1 (BioGRID) [PMID 32296183]; CD300C (IntAct/BioGRID) [PMID 32296183]; CDIPT (IntAct/BioGRID) [PMID 32296183]; CDS1 (BioGRID) [PMID 33961781]; CERS4 (IntAct/BioGRID) [PMID 32296183]; CGRRF1 (IntAct/BioGRID) [PMID 32296183]; CKAP4 (BioGRID) [PMID 33961781]; CREB3L1 (IntAct/BioGRID) [PMID 32296183]; CYBC1 (IntAct/BioGRID) [PMID 32296183]; DUSP12 (BioGRID) [PMID 33961781]; EFNA5 (IntAct/BioGRID) [PMID 32296183]; ERGIC3 (IntAct/BioGRID) [PMID 32296183]; FAM209A (IntAct/BioGRID) [PMID 32296183]; GAL (HPRD) [PMID 15111018]; GJA8 (IntAct/BioGRID) [PMID 32296183]; GPR152 (IntAct/BioGRID) [PMID 32296183]; GPX8 (IntAct/BioGRID) [PMID 32296183]; IGFBP5 (IntAct/BioGRID) [PMID 32296183]; KEAP1 (IntAct/BioGRID) [PMID 32296183].
GPR151 interacts with LAT (IntAct/BioGRID) [PMID 32296183]; LGALS3 (BioGRID) [PMID 33961781]; LMBR1 (BioGRID) [PMID 33961781]; LMBRD2 (BioGRID) [PMID 33961781]; MANBAL (IntAct/BioGRID) [PMID 32296183]; NRM (IntAct/BioGRID) [PMID 32296183]; PGRMC2 (IntAct/BioGRID) [PMID 32296183]; PLP2 (IntAct/BioGRID) [PMID 32296183]; SACM1L (IntAct/BioGRID) [PMID 32296183]; SCN3B (IntAct/BioGRID) [PMID 32296183]; SHISAL1 (IntAct/BioGRID) [PMID 32296183]; SLC10A1 (IntAct/BioGRID) [PMID 32296183]; SLC10A6 (IntAct/BioGRID) [PMID 32296183]; SLC18A1 (IntAct/BioGRID) [PMID 32296183]; SLC18A2 (IntAct/BioGRID) [PMID 32296183]; SLC41A2 (IntAct/BioGRID) [PMID 32296183]; SLC9A1 (BioGRID) [PMID 33961781]; SSMEM1 (IntAct/BioGRID) [PMID 32296183]; STIMATE (BioGRID) [PMID 33961781]; STX8 (IntAct/BioGRID) [PMID 32296183]; TIMMDC1 (IntAct/BioGRID) [PMID 32296183]; TMBIM6 (IntAct/BioGRID) [PMID 32296183]; TMEM179B (IntAct/BioGRID) [PMID 32296183]; TMEM239 (IntAct/BioGRID) [PMID 32296183]; TMEM31 (BioGRID) [PMID 32296183].
GPR151 interacts with TRARG1 (BioGRID) [PMID 32296183]; TSPAN15 (BioGRID) [PMID 33961781]; UNC93A (IntAct/BioGRID) [PMID 32296183].